# 7-methylguanosine RNA capping

Organism: Candida tropicalis MYA-3404
Source: Gene Ontology annotations
Aspect: biological process
Evidence codes: IEA electronic annotation

The sequence of enzymatic reactions by which the RNA 5' cap structure, an inverted 7-methylguanosine linked via a 5'-5' triphosphate bridge (m7G(5')ppp(5')X) to the first transcribed residue, is added to a nascent transcript. Additional methylation can occur on the ribose sugars of the first and second nucleotides adjacent to the m7G nRNA cap. These methylations are often referred to as N6,2'-O-dimethyladenosine (m6,2A) and N6,2'-O-dimethylguanosine (m6,2G), respectively.

Genes annotated directly (1):
- CTRG_01720 (RNA methyltransferase): acts upstream of or within, IEA

Further genes annotated to more specific terms (3):
- ABD1 (mRNA (guanine-N7)-methyltransferase)
- CET1 (polynucleotide 5'-phosphatase)
- CGT1 (mRNA guanylyltransferase)

Identifier: GO:0009452
Synonyms: m(7)G RNA capping
Parent terms: is a RNA capping
Child terms with annotated genes: 7-methylguanosine mRNA capping (3)
